positive regulation of synaptic transmission, glutamatergic
Rattus norvegicus, Gene Ontology annotations

Any process that activates, maintains or increases the frequency, rate or extent of glutamatergic synaptic transmission, the process of communication from a neuron to another neuron across a synapse using the neurotransmitter glutamate.

Identifier: GO:0051968
Synonyms: up regulation of synaptic transmission, glutamatergic; up-regulation of synaptic transmission, glutamatergic; upregulation of synaptic transmission, glutamatergic
Parent terms: is a positive regulation of synaptic transmission; is a regulation of synaptic transmission, glutamatergic
Regulates: positively regulates synaptic transmission, glutamatergic
Child terms with annotated genes: positive regulation of glutamate secretion, neurotransmission (7)
Aspect: biological process
Evidence codes: IBA biological aspect of ancestor; IDA direct assay; IEA electronic annotation; IMP mutant phenotype; ISO sequence orthology; ISS sequence or structural similarity; NAS non-traceable author statement

Genes annotated directly (29):
- Grin2d (glutamate ionotropic receptor NMDA type subunit 2D): involved in, IDA PMID:19793963; IEA
- Adcyap1 (adenylate cyclase activating polypeptide 1): involved in, IDA PMID:16483357
- Drd1 (dopamine receptor D1): acts upstream of or within, ISO
- Hdac6 (histone deacetylase 6): involved in, IMP PMID:22331421
- Ccl2 (C-C motif chemokine ligand 2): involved in, ISS; IEA; ISO
- Grin2c (glutamate ionotropic receptor NMDA type subunit 2C): involved in, IDA PMID:19793963; IEA
- Reln (reelin): involved in, ISO
- Nlgn1 (neuroligin 1): involved in, NAS PMID:16846852; IMP PMID:19628693; IDA PMID:19730411
- Ror2 (receptor tyrosine kinase-like orphan receptor 2): involved in, IMP PMID:25825749
- Grin2b (glutamate ionotropic receptor NMDA type subunit 2B): involved in, IDA PMID:19793963; ISS
- Nlgn2 (neuroligin 2): involved in, ISS; IEA; ISO
- Shank3 (SH3 and multiple ankyrin repeat domains 3): involved in, ISS; ISO; ISS (occurs in hippocampal neuron) PMID:21795692
- Oxtr (oxytocin receptor): involved in, IMP PMID:18510735
- Nps (neuropeptide S): acts upstream of or within, ISO | involved in, IBA
- Grin2a (glutamate ionotropic receptor NMDA type subunit 2A): involved in, IDA PMID:19793963; ISS; IEA
- Ptgs2 (prostaglandin-endoperoxide synthase 2): involved in, IMP PMID:18764909
- Ngfr (nerve growth factor receptor): involved in, IMP PMID:18256260
- Glul (glutamate-ammonia ligase): involved in, IMP PMID:10696145
- Gria4 (glutamate ionotropic receptor AMPA type subunit 4): involved in, IMP PMID:11036266
- Ntrk2 (neurotrophic receptor tyrosine kinase 2): involved in, IMP PMID:16983663
- Ptk2b (protein tyrosine kinase 2 beta): involved in, IMP PMID:11239437
- Egfr (epidermal growth factor receptor): involved in, IMP PMID:16648628
- Ntrk1 (neurotrophic receptor tyrosine kinase 1): involved in, IMP PMID:21550171
- Cckbr (cholecystokinin B receptor): involved in, IMP PMID:18088282
- Grin1 (glutamate ionotropic receptor NMDA type subunit 1): involved in, IDA PMID:19793963; ISS
- Shank2 (SH3 and multiple ankyrin repeat domains 2): involved in, ISO
- Iqsec2 (IQ motif and Sec7 domain ArfGEF 2): involved in, IMP PMID:27009485
- Tnr (tenascin R): acts upstream of or within, ISO
- Adora2a (adenosine A2a receptor): involved in, IDA PMID:16481441

Genes annotated directly: involved in, ISS; ISO (4):
Nlgn3, Tshz3, Ccr2, Nrxn1

Genes annotated directly: involved in, IBA (6):
Cacng2, Cacng3, Cacng4, Cacng5, Cacng7, Cacng8

Complexes and other annotated entities (7):
- NMDA receptor complex, GluN1-GluN2A: involved in, IDA PMID:19793963
- NMDA receptor complex, GluN1-GluN2D: involved in, IDA PMID:19793963
- NLGN1(+SSA+SSB) - NRXN1-beta(-SS4) complex: involved in, NAS PMID:16846852
- NMDA receptor complex, GluN1-GluN2C: involved in, IDA PMID:19793963
- NMDA receptor complex, GluN1-GluN2B: involved in, IDA PMID:19793963
- NMDA receptor complex, GluN1-GluN2A-GluN2B: involved in, ISS
- NLGN1(-SSA-SSB) - NRXN1-beta(-SS4) complex: involved in, NAS PMID:16846852

Further genes annotated to more specific terms (6):
Snap25 Ptger2 Rab3gap1 Kmo Dtnbp1 Stxbp1
